Organism: Homo sapiens
Source: Gene Ontology annotations
Aspect: cellular component
Further genes annotated only to more specific terms: 397
Evidence codes: IEA electronic annotation; ISS sequence or structural similarity

Genes annotated directly (3):
- ATP1A3 (ATPase Na+/K+ transporting subunit alpha 3): located in, ISS (part of outer plexiform layer of retina; existence overlaps infant stage; part of inner plexiform layer of retina; existence overlaps infant stage)
- ATP1B2 (ATPase Na+/K+ transporting subunit beta 2): located in, ISS (part of outer plexiform layer of retina; existence overlaps infant stage; part of inner plexiform layer of retina; existence overlaps infant stage); IEA
- RS1 (retinoschisin 1): located in, IEA; ISS (part of outer plexiform layer of retina; existence overlaps infant stage; part of inner plexiform layer of retina; existence overlaps infant stage) PMID:21196491

Genes annotated directly: located in, IEA (6):
MAPRE3, NLGN2, NLGN1, NLGN4Y, NLGN4X, NLGN3

GO term: neuron to neuron synapse
A synapse in which pre and post-synaptic cells are neurons.
Identifier: GO:0098984
Parent terms: is a synapse
Child terms with annotated genes: asymmetric synapse (372); symmetric synapse (10); hippocampal mossy fiber to CA3 synapse (42)
